# normal protein phosphorylation during cellular response to hydrogen peroxide

Organism: Schizosaccharomyces pombe
Source: PomBase single-locus phenotype annotations

A cellular process phenotype observed in the vegetative growth phase of the life cycle in which the phosphorylation of one or more specific proteins is normal (i.e. indistinguishable from wild type) a cellular response to hydrogen peroxide.

Genes whose perturbation gives this phenotype (9):
- prr1 (stress-responsive DNA-binding transcription factor Prr1): prr1delta (deletion, Western blot assay) PMID:10749922
- csx1 (RNA-binding protein Csx1): csx1delta (deletion, cell growth assay) PMID:14633985
- wis4 (MAP kinase kinase kinase Wis4): wis4delta (deletion, Western blot assay) PMID:9321395
- wis1 (mitogen-activated protein kinase kinase Wis1): wis1-AA (amino_acid_mutation, Overexpression, Western blot assay) PMID:9321395
- pyp2 (protein tyrosine phosphatase Pyp2): pyp2delta (deletion, Western blot assay) PMID:9321395
- mak1 (phosphorelay sensor kinase Mak1): mak1::ura4 (disruption, Null, Western blot assay) PMID:11179424
- hba1 (Ran GTPase-binding protein Hba1): hba1delta (deletion, Western blot assay) PMID:12896976
- srk1 (MAPK-activated protein kinase Srk1): srk1delta (deletion, Western blot assay) PMID:12080074; srk1+ (wild_type, Overexpression, Western blot assay) PMID:12080074
- win1 (MAP kinase kinase kinase Win1): win1-K1149M (amino_acid_mutation, Not assayed or wild type, Western blot assay) PMID:23389634; win1-1 (unknown, Not assayed or wild type, Western blot assay) PMID:9321395

Identifier: FYPO:0001281
Synonyms: normal protein phosphorylation during cellular response to H2O2; normal protein phosphorylation during cellular response to hydrogen peroxide during vegetative growth
Parent terms: is a normal protein phosphorylation during vegetative growth
